Organism: Homo sapiens
Source: Probes & Drugs

Targets (18):
- AMPC: biochemical pActivity 4.25
- APEX1 (apurinic/apyrimidinic endodeoxyribonuclease 1): biochemical pActivity 4.75
- BLM (BLM RecQ like helicase): biochemical pActivity 4.75
- BOTA: biochemical pActivity 5.17
- DUSP3 (dual specificity phosphatase 3): biochemical pActivity 5.69
- DUSP6 (dual specificity phosphatase 6): biochemical pActivity 4.32
- FFP: biochemical pActivity 4.35
- KDM4E (lysine demethylase 4E): biochemical pActivity 5.05
- KMT2A (lysine methyltransferase 2A): biochemical pActivity 4.4
- MAPT (microtubule associated protein tau): biochemical pActivity 4.65
- MCL1 (MCL1 apoptosis regulator, BCL2 family member): biochemical pActivity 5.42
- MEN1 (menin 1): biochemical pActivity 4.4
- MIF (macrophage migration inhibitory factor): biochemical pActivity 6.33
- RECQL (RecQ like helicase): biochemical pActivity 4.4
- RPN1 (ribophorin I): biochemical pActivity 7.21
- TDP1 (tyrosyl-DNA phosphodiesterase 1): biochemical pActivity 7.0
- TGR: biochemical pActivity 4.3
- THRB (thyroid hormone receptor beta): biochemical pActivity 4.65

Compound: LOMOFUNGIN
